mucositis
Saccharomyces cerevisiae S288C, Alliance of Genome Resources disease annotations

A gastrointestinal system disease that is characterized by painful inflammation and ulceration of the mucous membranes lining the digestive tract.

Identifier: DOID:0080178
Synonyms: mucositides
Parent terms: is a gastroenteritis; is a mouth disease
Evidence codes: IEA electronic annotation

Associated genes (2):
- GTT2 (glutathione transferase GTT2): implicated via orthology, IEA based on GSTT1 (Hsa)
- POL30 (proliferating cell nuclear antigen): marker via orthology, IEA based on Pcna (Rno)
